Phenotype: utilization of carbon source: decreased (ethanol)
Species: Candida albicans SC5314
Database: Candida Genome Database phenotype annotations
Parent terms: is a utilization of carbon source: decreased

Genes whose perturbation gives this phenotype (6):
- CAT2 (carnitine O-acetyltransferase): null, homozygous diploid, classical genetics, strain is Ura+ PMID:18227254
- FOX2 (bifunctional hydroxyacyl-CoA dehydrogenase/enoyl-CoA hydratase): null, homozygous diploid, classical genetics PMID:18832312
- ACH1 (acetyl-CoA hydrolase): null, homozygous diploid, classical genetics PMID:18689527
- WOR1 (transcription factor WOR1): overexpression, homozygous diploid, classical genetics PMID:34202465
- CTN1 (carnitine O-acetyltransferase): null, homozygous diploid, classical genetics, strain is Ura+ PMID:18227254
- SAK1: null, homozygous diploid, classical genetics PMID:28337802
